Phenotype: abnormal blood pH regulation
Species: Mus musculus
Database: Mouse Genome Informatics, Mammalian Phenotype annotations of single-gene genotypes
Description: anomaly in the function of the buffer systems of the blood in combination with the respiratory and renal systems that control the relative acidity or alkalinity of the blood, as measured by the concentration of the hydrogen ion
Identifier: MP:0003027
Parent terms: is a abnormal pH regulation; is a abnormal blood homeostasis
Child terms with annotated genes: alkalemia (2); acidemia (7)

Genes whose perturbation gives this phenotype (4):
- Ca2 (carbonic anhydrase 2): Car2<tm1(KOMP)Vlcg>/Car2<tm1(KOMP)Vlcg> PMID:25143453
- Ednrb (endothelin receptor type B): Ednrb<tm1.1Nrd>/Ednrb<+> PMID:26240367
- Slc9a3 (solute carrier family 9 (sodium/hydrogen exchanger), member 3): Slc9a3<tm1Ges>/Slc9a3<tm1Ges> PMID:9662405
- Sod2 (superoxide dismutase 2, mitochondrial): Sod2<tm1Cje>/Sod2<tm1Cje> PMID:11677043

Further genes annotated to more specific terms (9):
Mmut, Slc4a1, Edn2, Klhl3, Slc4a4, Wnk4, Ryr1, Clcnkb, Slc26a7
